Organism: Schizosaccharomyces pombe
Source: Gene Ontology annotations
Aspect: biological process
Evidence codes: IEA electronic annotation

Genes annotated directly (1):
- odc1 (2-oxoadipate/2-oxoglutarate transporter): involved in, IEA

GO term: L-aspartate transmembrane transport
The directed movement of L-aspartate across a membrane by means of some agent such as a transporter or a pore.
Identifier: GO:0070778
Parent terms: is a aspartate transmembrane transport; is a L-alpha-amino acid transmembrane transport
